Organism: Homo sapiens
Source: Harmonizome dataset GeneRIF Biological Term Annotations
Set type: biological term
Association: gene-biological term associations from literature-supported statements describing functions of genes
Measurement: association by literature curation

Genes (16):
TMPRSS2, PTGS2, VIP, RDX, BEST1, PRKCE, VIPR1, MSN, MIR134, CFTR, SLC15A1, EZR, PTGER4, NHERF1, ERBB2, SLC4A2

Gene set: calu3
